GO term: resolution of DNA recombination intermediates
Species: Pseudomonas aeruginosa PAO1
Database: Gene Ontology annotations
Description: The cleavage and rejoining of intermediates, such as Holliday junctions, formed during DNA recombination to produce two intact molecules in which genetic material has been exchanged.
Identifier: GO:0071139
Synonyms: resolution of recombination intermediates
Parent terms: is a DNA metabolic process; part of DNA recombination
Aspect: biological process
Evidence codes: IBA biological aspect of ancestor

Genes annotated directly (2):
- sss (site-specific tyrosine recombinase XerC): involved in, IBA
- xerD (site-specific tyrosine recombinase XerD): involved in, IBA
